GO term: branched-chain amino acid catabolic process
Species: Danio rerio
Database: Gene Ontology annotations
Description: The chemical reactions and pathways resulting in the breakdown of amino acids containing a branched carbon skeleton, comprising isoleucine, leucine and valine.
Identifier: GO:0009083
Synonyms: branched chain family amino acid breakdown; branched chain family amino acid catabolic process; branched chain family amino acid catabolism; branched chain family amino acid degradation
Parent terms: is a amino acid catabolic process; is a branched-chain amino acid metabolic process; is a carboxylic acid catabolic process
Child terms with annotated genes: L-leucine catabolic process (2); L-valine catabolic process (1)
Aspect: biological process
Evidence codes: IEA electronic annotation

Genes annotated directly (1):
- slc25a44a (solute carrier family 25 member 44a): involved in, IEA

Further genes annotated to more specific terms (3):
hibch, hmgcll1, si:ch211-198n5.11
